# C4II

Organism: Homo sapiens
Source: Harmonizome dataset DepMap CRISPR Gene Dependency
Set type: cell line
Association: gene-cell line associations by sensitivity of cell line to gene knockdown
Measurement: relative cell proliferation

Cervical Squamous Cell Carcinoma cell line (Cancer Dependency Map)

Genes (393):
CACHD1, FOS, AP1M2, CXCL8, B9D2, ESYT3, GSC, ZER1, FUT9, PTPRS, NFIA, ADGRG1, TRMT2B, RGL3, CHST6, TEX22, NR1D1, C18orf63, AKT3, RASA3, IL34, CCNJL, OR8B4, MLF1, TMEM126A,
SERHL2, CHID1, C3orf18, UBE3A, SEC14L2, CYP2D6, WNK4, PIGT, CYP2A6, CLCN5, MMACHC, CLDN25, HADHB, TP53BP1, WNT9B, MRTFA, RNF207, STYXL1, SMTN, REV1, SGSM1, OAS3, PSG6, ZNF697, CANT1,
COPRS, ZNF558, PRAMEF11, ZNF799, HSD17B11, OR4C3, CXXC4, CLEC14A, ANKRD33B, ZBTB7B, SLC17A3, ACSM3, HIGD1B, PLD6, SPA17, PIGU, GPAA1, DHX58, ACOT13, PLXND1, LGALS7B, ELOVL2, RHBDD1, BMP2, SKIDA1,
DEFB119, DCHS1, NECTIN2, C11orf42, ADGRB3, SSX1, KCNT1, SCNN1A, ADRA1B, ABCA10, COQ3, TGIF1, DNAJC5B, OMG, ADAM9, SKIC3, PLCB3, CBS, LOXL1, BIK, USP34, RMND1, JAK1, GALR3, STC2,
ST3GAL2, LEFTY1, GCNT3, SLC2A5, GPR78, CYP2S1, KRTAP4-8, CNNM3, PROCR, WIPF2, RNF167, CD109, TVP23A, CYGB, AWAT1, CHRNG, CES5A, NDN, HLA-DQA1, WDFY4, DPM1, RAB15, CIMIP1, IL4, HOXC13,
MFSD1, GHSR, DNMBP, OR2W3, MTR, STEAP1, CSNK1G3, HTRA2, ZDHHC11, MICOS13, GRAMD2A, NKX3-2, HAGHL, TDP2, MICA, SMIM10, HECTD2, ZNF653, A3GALT2, HDAC10, AKR1C2, DEFB126, PHF13, SKIC2, FGD3,
PNMA6A, CMTM8, ANHX, PRMT2, SLC12A1, SSX3, GJA5, NOVA2, CENPB, TMEM87B, OR2T5, TMOD4, E2F2, ADGRL3, DNAJC5G, CATSPERT, SLC35A5, MPV17L2, BTN3A3, H3C4, ANXA8L1, PCGF2, FOSL2, IDH2, SLC2A11,
CYP2A13, RFWD3, FREM2, LPXN, ZNF45, IRF2BP2, DRC1, HDAC1, ARHGAP1, PDSS2, RFTN1, OR1Q1, TRIT1, BCKDHA, RETREG3, ADCY4, OBI1, PPP2R2C, SMTNL2, OR2C3, GSDMB, PIK3R2, SSR1, AOPEP, PDE6H,
PRKD3, CHN2, PDE5A, DCTPP1, SLC44A2, LIPK, DEPDC1B, MCM9, FAM86B2, PET117, WDR17, NDUFV2, RNASEH1, LRGUK, BLTP3A, OR4D11, ZNF491, PLEKHF2, PIGC, RANBP3L, ACYP1, MACIR, RTN4IP1, CHCHD7, OR7E24,
SYP, TMEM242, LAG3, DNAJC12, DPM3, CDC25B, ZNF284, SCN4B, DEFB114, SP8, LRRC8D, GPATCH2, SETD1B, OR5M1, ATF7, BAX, SIKE1, CNBD2, CA6, MRM3, TPSD1, KALRN, OR2Z1, TPPP, FRK,
ZFHX3, PRDX5, ARNT, ZNF506, POC1A, ADAD2, P4HB, CCDC166, TMCC3, CES4A, OR8U1, ADPRS, ZNF541, KRABD5, ZNF75A, OR10Q1, SGSM2, MVP, SLC49A4, PIGP, PDE7B, ALG5, TIMMDC1, HDAC7, HABP4,
ZC2HC1C, ACOT11, CD6, ALKBH7, NUMBL, COQ7, REV3L, MTIF3, DUSP8, FOXRED1, NT5DC1, SIM2, TMED9, KRTAP6-1, CFP, LYPD6, CFDP1, FXYD7, NDUFAF4, ZNF200, FLCN, TTC39A, PDSS1, ANKRA2, PRUNE2,
VEGFC, WIPI1, RAB8A, CTNNA1, LDAF1, YME1L1, RGR, PRR23C, NDUFC1, TSNAXIP1, TMEM255B, ALPG, HSPB2, CFAP20DC, TRIM72, GJC2, STK31, FMN2, NDUFB11, NDUFS7, ATP5PO, PITRM1, CIB2, TCF7L1, GPSM2,
ABHD16A, JUNB, MYLK3, EGFR, SNAI3, H1-1, ABHD4, IGSF5, CTNND1, SSR3, DPM2, DEFB129, VAMP1, KIFC2, NDUFB5, CDHR1, OR51F2, NRL, HSPA12B, ARL13B, OR4N2, GFAP, SLC6A8, TMEM91, TNFRSF6B,
TENM1, COL2A1, LPIN3, KRTAP4-5, NGRN, MRPL51, DQX1, SEPTIN3, ZFHX4, STAT3, RABL2B, CDH8, PRRT3, TAS2R46, UQCC5, LOXL4, SLC27A5, LNPEP, ZNF479, RERE, CCR10, PTGER4, TEX9, SCTR, RAB11B,
NEO1, CLPB, PRNP, TNFSF13B, GRIA4, COX10, ANO7, MRPL48, TRIM55, C20orf141, IL19, TRIM59, CTTN, MTNR1B, KRTAP10-9, SLC31A1, KRT37, RASL11B

Link: https://depmap.org/portal/cell_line/ACH-001335
